regulation of chondrocyte differentiation
Homo sapiens, Harmonizome dataset GO Biological Process Annotations 2025

Any process that modulates the frequency, rate or extent of chondrocyte differentiation. (Gene Ontology, GO_0032330)

Link: http://amigo.geneontology.org/amigo/term/GO:0032330
Set type: biological process
Association: gene-biological process associations from curated gene annotations
Measurement: association by literature curation

Genes (27):
- ACVRL1 (activin A receptor like type 1)
- ADAMTS12 (ADAM metallopeptidase with thrombospondin type 1 motif 12)
- ADAMTS7 (ADAM metallopeptidase with thrombospondin type 1 motif 7)
- BMPR1B (bone morphogenetic protein receptor type 1B)
- CHADL (chondroadherin like)
- EFEMP1 (EGF-like fibulin extracellular matrix protein 1)
- GDF5 (growth differentiation factor 5)
- GDF6 (growth differentiation factor 6)
- GREM1 (gremlin 1, DAN family BMP antagonist)
- HOXA11 (homeobox A11)
- LOXL2 (lysyl oxidase like 2)
- MBOAT2 (membrane bound glycerophospholipid O-acyltransferase 2)
- MDK (midkine)
- NKX3-2 (NK3 homeobox 2)
- NR5A2 (nuclear receptor subfamily 5 group A member 2)
- PKDCC (protein kinase domain containing, cytoplasmic)
- PTHLH (parathyroid hormone like hormone)
- PTPN11 (protein tyrosine phosphatase non-receptor type 11)
- SCIN (scinderin)
- SNAI2 (snail family transcriptional repressor 2)
- SOX5 (SRY-box transcription factor 5)
- SOX6 (SRY-box transcription factor 6)
- SOX9 (SRY-box transcription factor 9)
- TGFBR1 (transforming growth factor beta receptor 1)
- TRPS1 (transcriptional repressor GATA binding 1)
- WNT9A (Wnt family member 9A)
- ZBTB16 (zinc finger and BTB domain containing 16)
